# hydrolase activity, hydrolyzing N-glycosyl compounds

Organism: Caenorhabditis elegans
Source: Gene Ontology annotations
Aspect: molecular function
Evidence codes: IEA electronic annotation

Catalysis of the hydrolysis of any N-glycosyl bond.

Genes annotated directly (3):
- F13H8.3 (Inosine/uridine-preferring nucleoside hydrolase domain-containing protein): enables, IEA
- tir-1 (ADP-ribosyl cyclase/cyclic ADP-ribose hydrolase;NAD(+) hydrolase tir-1;Sterile alpha and TIR motif-containing protein 1): enables, IEA
- Y43F8C.13 (Nucleoside hydrolase): enables, IEA

Further genes annotated to more specific terms (3):
B0035.3, ung-1, nth-1

Identifier: GO:0016799
Parent terms: is a hydrolase activity, acting on glycosyl bonds
Child terms with annotated genes: NAD+ nucleosidase activity (1); purine nucleosidase activity (1); DNA N-glycosylase activity (2); ribosylpyrimidine nucleosidase activity (1); NAD+ nucleosidase activity, cyclic ADP-ribose generating (1); ADP-ribosylglutamate-[protein] hydrolase activity (1)
